GOBP_GLOMERULAR_EPITHELIUM_DEVELOPMENT
Homo sapiens, MSigDB 2026.2.Hs, GO biological process

glomerular epithelium development

Exact source: GO:0072010

Members (20):
- BASP1 (brain abundant membrane attached signal protein 1)
- CD24 (CD24 molecule)
- CD34 (CD34 molecule)
- EDN1 (endothelin 1)
- EDNRA (endothelin receptor type A)
- FOXC1 (forkhead box C1)
- FOXJ1 (forkhead box J1)
- IQGAP1 (IQ motif containing GTPase activating protein 1)
- JAG1 (jagged canonical Notch ligand 1)
- KLF15 (KLF transcription factor 15)
- MAGI2 (membrane associated guanylate kinase, WW and PDZ domain containing 2)
- MYO1E (myosin IE)
- NOTCH2 (notch receptor 2)
- NPHS1 (NPHS1 adhesion molecule, nephrin)
- NPHS2 (NPHS2 stomatin family member, podocin)
- PECAM1 (platelet and endothelial cell adhesion molecule 1)
- PODXL (podocalyxin like)
- PROM1 (prominin 1)
- PTPRO (protein tyrosine phosphatase receptor type O)
- WT1 (WT1 transcription factor)
